# TCF7L2 21901280 CHIPSEQ H4IIE RAT

Organism: Rattus norvegicus (genes given as human orthologs)
Source: ChEA3, literature ChIP-seq library
Content: genes bound by the factor in one published ChIP-seq study

Putative targets (558):
OSTF1, SLC39A14, TEC, AGAP3, TMEM38A, NCALD, TTC27, VTI1A, ATP1A2, SELENOK, TEAD1, MRPL30, RBM47, BAIAP2L1, MAPKAPK2, PLEC, SLC16A10, HSCB, DUSP6, SCAMP1, GOPC, DIS3L2, ATP6V0E2, TRMT1, NTRK2,
ENO1, ELK4, OAT, RNF19B, DISP1, EFEMP1, LAMC1, IFFO2, EPHX1, UBE2E2, RORA, ARHGAP26, ASAP1, PTPRK, AGAP1, STK3, EFCC1, CHD2, TNNT1, TCF4, TM9SF4, DNAJB12, CKAP2, GORASP2, GART,
SPMAP2, HIGD2A, EIF2B4, ROBO1, ABTB2, CLIP1, ATM, SLC12A3, AGO2, DENND2B, IL33, CEP112, PDGFC, WWTR1, GPAM, CTSB, RFTN1, MRE11, COX16, UBL3, TMEM184B, FADS2, LRP4, ADK, TACC1,
PKM, NFIX, CCDC22, CCDC91, DLC1, TMEM164, NFIA, HIPK2, SHANK2, PPIL1, TMPRSS6, PTAR1, ROS1, GLDC, ARHGEF28, LRRK1, G3BP2, KIF26B, SLC6A12, IGSF9, DDAH2, PTH1R, PIR, TMTC4, ABR,
SCAP, HGD, EEFSEC, FECH, ELFN1, PODXL, ZDHHC9, NMNAT3, HPX, PRKCZ, CDH2, GMNN, NCEH1, ZNF622, PIGQ, SACK1D, NCOA4, SLC22A1, CUTC, WWC2, BABAM2, MGRN1, PITPNB, DYNC2LI1, THADA,
DAB2IP, PDE4D, SOX6, TNKS, LMO4, PTEN, RNF216, XKR5, SLC25A32, ATP11A, VANGL1, PANX1, EXT1, DUS2, PDS5B, SEMA3E, SSH2, HTRA1, SLC7A2, AATF, TM7SF3, BTC, TNIK, MCC, DSTN,
SLC10A2, MMD2, PASK, C9, ITPR1, MGAT4A, PDE8A, CHIC2, KCNB2, HIP1, ELAVL3, CARF, CBLC, ECE1, FAM107B, F11R, PIGN, NRAP, ABT1, GPR156, USP6NL, RPLP1, SEMA3F, MPDU1, MDFIC,
IFT54, NADK, TASP1, OPTC, SCARB2, ANO6, CHMP4C, RERE, SF3B3, DOT1L, ECI2, RAB11FIP2, CDK14, DMGDH, KNSTRN, RBMS1, PTPA, BRPF1, PTPRA, NCOR2, ZFAND4, KCNK3, ADCK1, ZBTB40, LDLRAP1,
ASNSD1, SMURF1, ELMO1, ROR1, DUT, DAB1, RELL1, SPINK8, TEF, YEATS2, SLC34A1, PDE6A, SCRIB, UGT1A5, RUVBL1, DLGAP1, BOD1, ZNF503, CNTNAP4, TTC7A, TRIM23, GYS2, SARNP, UBTD1, FAM20C,
CAMLG, CTBP2, DOCK8, USPL1, SSPOP, ASB13, FGGY, GRAP2, PPME1, EXD2, NPTXR, PTPRO, NINJ2, FAM174A, CACNA1C, CALD1, DOCK6, LRRC20, MTARC1, PSEN1, PCMT1, PLEKHA8, SFMBT2, BCL2, ADO,
BAZ1B, CPT1A, ARID4A, PDE4B, ALCAM, ABCC3, ENY2, SCYL3, ITPK1, RAD51AP1, PRICKLE1, PARD3B, HSD11B1, DDC, BLOC1S6, PRCP, PTPN14, PPP1R9B, ACBD5, ZDHHC4, MKLN1, RMDN3, PCGF1, TBC1D8, ARF3,
DHX9, LRCH4, PLCB1, WDTC1, ZNF516, RNF152, TDG, CRIM1, LIN7C, CMBL, MSH3, PMM2, NHEJ1, CCDC59, HIVEP1, GLI2, MYO10, EIF3E, MREG, RBM33, TECTB, CRISPLD2, THSD1, TST, XKR7,
MYO1B, EXOC4, CMTR1, LANCL2, B3GALT4, SLC35E2A, MAP3K13, RABL3, REN, PBX1, ENTPD5, ETV6, HABP2, DIP2C, SMARCC1, ABCD3, RHBG, B4GALT1, BACH2, PRKCA, TRAIP, SSBP3, WWOX, CCT6B, PALMD,
AEBP2, PBX3, NIFK, RAI14, TBC1D2, EPHB1, STS, SPPL2A, SLC16A7, CYP27A1, IDE, CACNA2D1, MORN5, SEMA5B, AMPH, IFT57, THRA, MRPS27, SH3BP5, LPP, MUC13, MRFAP1, SCML4, UCK2, DPP6,
FAM168A, PIM1, STARD10, TMCO1, ASIC2, SLC66A1, SS18L1, NUP205, TOPORS, TPCN2, SLC1A2, EIF2D, ONECUT1, SLC13A4, PPP3CA, PCDH7, TRAK2, CUL9, WSB1, PRMT1, QPRT, LIPA, BCL9L, NID2, LEF1,
EDEM3, SPG21, NNT, PDE10A, LHFPL2, TBC1D22B, ALAD, MMD, BORCS5, SLC22A23, MEIG1, GNA12, PIK3C2B, CERS5, WASL, BCAS3, TOX, GRM8, CIT, DNM3, KLHL6, OLFML2A, CAST, GNAQ, TKT,
KLF15, RTN3, SMARCAL1, ERICH6, PLA2G6, SH3BGRL, IRAG1, SCFD1, TWF1, LYRM1, OPTN, JMJD1C, MYO16, WDR70, AGMAT, GOLGA2, SORCS2, PLA2G12A, SRPK2, LIPC, PHLPP1, CACNA1B, TRMT11, MLST8, COTL1,
COBL, SLC6A6, NCSTN, SMAD7, SUFU, SH3RF1, PAX2, ZDHHC15, CD247, ATP2B2, SGPP2, ARMC8, RNF43, NARS1, MAX, FBP1, LPIN1, RNASEH2B, SLC9B2, NUP93, NEDD9, GNB2, PARP3, DOCK9, DYNC2H1,
CXADR, DPYD, DOC2A, RRAS2, HDAC8, CDK6, CDK5RAP1, INTS7, TTLL12, SRGAP2, PSPH, MECR, TANC1, SHC2, PCBP3, MAD1L1, FCGBP, RB1, CDKL3, CNOT6, POU2F3, HCRTR2, ATP10A, USP42, SMPD3,
MTHFD2, PTPRZ1, CD163L1, IQUB, MAGI1, PLPP5, MGLL, APAF1, MTHFS, SEPHS2, PRTFDC1, PIK3AP1, SPRED1, VGLL4, NSMCE2, PPA2, GNG7, CHCHD6, MYOM2, GRIN1, HPCAL1, CDK19, LMO7, TCF20, TXNDC17,
NSF, RPL23A, EGLN3, RIN2, SCN4A, ZMIZ1, GPR107, FAHD1, TXLNB, SLC6A3, RAB11FIP4, SCLY, RFT1, LARGE2, VDAC2, EGFR, TSGA10, SORD, RBBP5, GRIK3, LYG1, CD99L2, GUF1, SAMD12, GADD45A,
LCA5L, SLC11A1, SH3PXD2A, ADCY1, P4HA2, DYM, PDE7B, PLB1, PRICKLE2, IRS1, SLC25A42, CREB3L2, PSMC2, RIPOR2, SEMA4G, B4GALNT1, STARD13, DCLK3, PHKA2, DLGAP2, MAD2L1, FANCC, GAS6, CMIP, PTPRJ,
GRAMD1C, SLC39A11, ACO2, ZBTB20, PARD3, TMLHE, AFF1, SHLD2
